KP-1N
Homo sapiens, Harmonizome dataset COSMIC Cell Line Gene CNV Profiles

Human pancreatic cancer cell line, obtained from liver metastases of pancreatic tumors. (BRENDA Tissue and Enzyme Source Ontology, BTO_0003549)

Set type: cell line
Association: gene-cell line associations by copy number variation of gene across cell lines
Measurement: copy number variation by microarray

High copy number (119):
TRPC2 PGAP2 RHOG STIM1 MIR4687 NUP98 CHRNA10 OR7E12P ZNF195 ART5 ART1 RECK MLLT10P1 FRG1BP KIF3B PDRG1 ASXL1 TTLL9 CCM2L XKR7 POFUT1 TM9SF4 PLAGL2 DUSP15 HCK
MYLK2 FOXS1 TSPYL3 ACP7 SYCN EIF3K ACTN4 TPX2 NCCRP1 LGALS7 MAP4K1 RYR1 IFNL3 CAPN12 PAK4 IFNL4 IFNL2 NFKBIB ECH1 FBXO27 FBXO17 HNRNPL SARS2 MRPS12 SIRT2
RINL REM1 HM13-AS1 MIR641 MIR3193 ID1 COX4I2 C19orf47 DEFB121 DEFB124 DEFB115 HM13 LINC00028 DEFB116 DEFB118 DEFB119 DEFB123 DEFB122 BCL2L1 MAP3K10 AKT2 TTC9B LRFN1 CCNP IFNL1
GMFG ZNF780A ZNF780B PAF1 FBL SUPT5H PLEKHG2 SAMD4B LGALS13 LEUTX RPS16 SELENOV EID2 DLL3 MED29 ZFP36 TIMM50 EID2B ZNF546 PSMC4 FCGBP DYRK1B MIR4530 LOC100129935 LGALS14
LGALS17A CLC LGALS16 LGALS7B LGALS4 BHLHE41 RASSF8-AS1 RASSF8 SSPN MIR4302 ITPR2 LINC00477 SOX5 LINC02909 BCAT1 IRAG2 ETFRF1 DNAI7 KRAS

Low copy number (17):
AKR1B15, TPTE, DEFB4A, FAM90A10, FAM90A7, DEFB107B, SPAG11A, DEFB107A, DEFB105A, ZNF705B, DEFB106A, DEFB4B, DEFB104B, SPAG11B, DEFB103A, CES1P1, BTNL3
